TE9
Homo sapiens, Harmonizome dataset DepMap CRISPR Gene Dependency

Esophageal Squamous Cell Carcinoma cell line (Cancer Dependency Map)

Link: https://depmap.org/portal/cell_line/ACH-000694
Set type: cell line
Association: gene-cell line associations by sensitivity of cell line to gene knockdown
Measurement: relative cell proliferation

Genes (265):
NLN, OMA1, LAP3, ZNF526, CTTN, ZNF219, CUL4B, ADCY4, FGF4, ANO1, TBX10, CLPP, IRF9, LTB4R2, CMTM5, CLPX, PIK3C2G, FGF19, UBE2G1, TM9SF1, METAP1D, CST6, TNNC1, KLHL26, AP1G2,
COQ10B, PRDX3, RNASE1, DCAF11, TRADD, IQCN, CDK2AP2, CABP2, EREG, GCHFR, SSH3, SLC43A1, TRIM56, CERS1, LCN15, BRMS1L, MDP1, PDE8B, TESMIN, CRLF1, RAPGEFL1, CLCF1, EMC9, PARP2, TEP1,
PHGR1, KXD1, PCGF2, SLC43A3, CXXC5, ABHD10, IHO1, TPPP2, MMADHC, TSPAN1, CHMP4A, RAD54L, PRAMEF14, MTRES1, NUDT6, RNASE13, CUL4A, TMEM53, PLCB3, THNSL2, OR2H1, PPME1, POGLUT1, MRPL1, CPT1A,
LRP5, SEC24D, COMP, GP1BB, TMPRSS12, KLHL32, GLT6D1, DAG1, TGM1, PPP1R1B, TMEM59L, CCDC51, UBE2L6, REX1BD, FADD, SALL2, CHCHD5, EIF2AK1, KNCN, CTSG, MS4A8, GLYCTK, RBM23, XPNPEP3, PSMC3IP,
DERL3, SHBG, PITPNM1, PEX11B, C15orf62, NAT16, TMEM151A, SLC39A2, TTBK1, FBXO24, IDE, SLC22A7, STEEP1, PCM1, CABP4, KIF12, UBE3D, LIMS2, MTRFR, MRM3, CFAP263, H4C5, PSME2, ADGRL1, TBC1D4,
SPMIP9, HECTD1, ABCD3, CDHR4, STK10, DHX29, TMEM165, CARMIL3, XCL1, RASL11B, CDKN1B, FCGR3B, REXO2, PCDHB2, XXYLT1, SPATA24, SLC30A9, NFKBIA, GRSF1, KIF2C, CKAP2L, NME6, GTPBP8, MEPE, FKBP8,
FAM178B, ERBB2, MUC16, IZUMO1, TCF7L1, SPHK1, CSAD, PDZK1IP1, TMEM62, PABIR1, GPR179, RAD18, LIN28A, CST1, KCTD16, ARHGAP31, FITM1, PGPEP1, EXOC4, REC8, CNNM4, ANP32B, TAGLN3, DAGLA, TMEM179B,
NUDT8, KCNK7, QRICH1, MRPL44, NKAPL, TNS2, MIPOL1, MKNK1, CCL4, NR0B2, MADD, MTERF3, RMND1, LCE3B, HOXB9, SH3BGRL3, DUOXA2, TRABD2A, RPGRIP1, GTPBP10, ZNF2, SLC35A3, DEPDC1, AGFG2, TLR9,
RIPK3, SLC12A9, LIN37, CEP295, GJC3, SOWAHC, PYURF, ACTR1B, TEKT2, RNF212B, CARNS1, WRAP73, PRDX1, PARL, UBE2D4, JPH4, FIS1, ANXA8L1, GAL, ST3GAL1, SFR1, ISYNA1, ARMC10, RDM1, KIAA1143,
FLII, POLD4, HAGH, TIMM8A, DPCD, NOA1, ZDHHC23, AJUBA, SULT1B1, SIVA1, FIGLA, NKX2-8, MS4A15, CSKMT, ZNF662, SGCA, SERPINE3, IL11RA, MRGPRD, OR6C2, SLC38A11, CARS2, TRNAU1AP, THTPA, MCRIP1,
COX18, VAX2, OR51B4, ARPP19, PDLIM7, STAT2, PLOD3, CDH24, JPT1, BEND3, CFAP57, NDFIP1, ANKRD23, CDADC1, KCNJ9
